Gene list: LINC02282
Species: Homo sapiens
Database: Enrichr library lncHUB lncRNA Co-Expression
Set type: genes whose expression correlates most with the named gene across public RNA-seq samples
Resource: https://amp.pharm.mssm.edu/lnchub/

Genes (100):
ADAM22, ADGRB3, AMER2, APBA2, APC2, ASIC1, ASTN1, ATAT1, ATCAY, BAALC, CASTOR3P, CDH10, CERS1, CLIP2, CSPG5, DCLK2, DENND5A, DNAJC18, DNER, DSCAM, EPN2, FAM131B, FAM168A, FAM181B, FEZ1,
FOXG1, FXYD6, GAREM2, GDF1, GPM6A, GPR37L1, GRIA3, GRID2, GRIK2, HEPACAM, HEY1, ILDR2, KCNJ10, LHFPL3, LHFPL4, LRRTM2, LRRTM3, LSAMP, MAP2, MMD2, MTCL3, MTSS2, NCAN, NIM1K, NLGN3,
NRXN1, NRXN2, PCDHGA1, PCDHGA10, PCDHGA11, PCDHGA12, PCDHGA2, PCDHGA3, PCDHGA4, PCDHGA5, PCDHGA6, PCDHGA7, PCDHGA8, PCDHGA9, PCDHGB1, PCDHGB2, PCDHGB3, PCDHGB4, PCDHGB5, PCDHGB6, PCDHGB7, PCDHGC3, PCDHGC4, PCDHGC5, PCYT1B,
PDZD4, PLPPR1, POU3F2, PPP2R2B, PSD2, PTPRZ1, QKI, RASSF2, RFTN2, SCD5, SEPTIN3, SEZ6L, SHC3, SLAIN1, SLC1A3, SLC35F1, SLITRK2, SMIM18, SNTG1, SYT11, TMEM132B, TRIM9, VXN, WSCD1, ZDHHC22
